Organism: Caenorhabditis elegans
Source: WormBase anatomy annotations

Genes expressed here (4):
- egl-18 (Putative transcription factor egl-18): WBPaper00004833
- elt-6 (Transcription factor elt-6): WBPaper00040986; WBPaper00004833
- hcp-3 (Histone H3-like centromeric protein hcp-3): uncertain, WBPaper00005281
- hlh-2 (Helix-loop-helix protein hlh-2): WBPaper00002826

Genes expressed here: WBPaper00040986 (24):
- C25D7.10 (TPT domain-containing protein)
- ceh-21 (Homeobox protein ceh-21)
- ceh-43 (Homeobox domain-containing protein;Homeobox protein ceh-43)
- cnd-1 (Neurogenic differentiation factor 1)
- dhhc-10 (Palmitoyltransferase)
- die-1 (C2H2-type domain-containing protein)
- dpl-1 (Transcription factor dpl-1)
- dsl-1 (Delta-like protein dsl-1)
- eef-1A.1 (Elongation factor 1-alpha)
- egl-27 (Egg-laying defective protein 27;GATA-type domain-containing protein)
- elt-1 (GATA-type domain-containing protein;Transcription factor elt-1)
- hlh-16 (BHLH domain-containing protein)
- lin-26 (Transcription factor lin-26)
- moe-3 (CCCH-type zinc finger protein moe-3)
- myrf-2 (Myelin regulatory factor homolog 2, N-terminal)
- nfyb-1 (Nuclear transcription factor Y subunit nfyb-1)
- pbrm-1 (Bromo domain-containing protein;HMG box domain-containing protein)
- pgp-3 (Multidrug resistance protein pgp-3)
- R144.3 (C2H2-type domain-containing protein)
- saeg-2 (Suppressor of activated egl-4 protein 2)
- sma-9 (Transcription factor sma-9)
- sup-37 (C2H2-type domain-containing protein)
- swsn-7 (ARID domain-containing protein;SWI/SNF chromatin remodeling complex subunit swsn-7)
- T22C8.3 (C2H2-type domain-containing protein)

Structure: ABalapppa
embryonic cell
Identifier: WBbt:0006476
Parent terms: is a embryonic cell
